regulation of fatty acid oxidation
Homo sapiens, Gene Ontology annotations

Any process that modulates the frequency, rate or extent of fatty acid oxidation.

Identifier: GO:0046320
Parent terms: is a regulation of fatty acid metabolic process
Regulates: regulates fatty acid oxidation
Child terms with annotated genes: regulation of fatty acid beta-oxidation (18); positive regulation of fatty acid oxidation (15); negative regulation of fatty acid oxidation (11)
Aspect: biological process
Evidence codes: IEA electronic annotation; ISS sequence or structural similarity; TAS traceable author statement

Genes annotated directly (5):
- CPT1A (carnitine palmitoyltransferase 1A): involved in, IEA
- FABP3 (fatty acid binding protein 3): involved in, ISS (occurs in cardiac muscle cell); IEA
- MLYCD (malonyl-CoA decarboxylase): involved in, IEA
- PDK4 (pyruvate dehydrogenase kinase 4): involved in, ISS; IEA
- PRKAG2 (protein kinase AMP-activated non-catalytic subunit gamma 2): involved in, TAS PMID:9208914

Further genes annotated to more specific terms (26):
- PLIN5 (perilipin 5)
- MFSD2A (MFSD2 lysolipid transporter A, lysophospholipid)
- IRS1 (insulin receptor substrate 1)
- KLHL25 (kelch like family member 25)
- PPARA (peroxisome proliferator activated receptor alpha)
- LONP2 (lon peptidase 2, peroxisomal)
- APPL2 (adaptor protein, phosphotyrosine interacting with PH domain and leucine zipper 2)
- MTLN (mitoregulin)
- GDF15 (growth differentiation factor 15)
- ACADVL (acyl-CoA dehydrogenase very long chain)
- ABCD2 (ATP binding cassette subfamily D member 2)
- IRS2 (insulin receptor substrate 2)
- TWIST1 (twist family bHLH transcription factor 1)
- AKT1 (AKT serine/threonine kinase 1)
- PPARD (peroxisome proliferator activated receptor delta)
- ETFBKMT (electron transfer flavoprotein subunit beta lysine methyltransferase)
- SIRT4 (sirtuin 4)
- AKT2 (AKT serine/threonine kinase 2)
- TYSND1 (trypsin like peroxisomal matrix peptidase 1)
- ABCB11 (ATP binding cassette subfamily B member 11)
- ABCD1 (ATP binding cassette subfamily D member 1)
- PPARGC1A (PPARG coactivator 1 alpha)
- SOX9 (SRY-box transcription factor 9)
- DGAT2 (diacylglycerol O-acyltransferase 2)
- ACACB (acetyl-CoA carboxylase beta)
- ACADL (acyl-CoA dehydrogenase long chain)
